AGGAGCU
Sus scrofa, miEAA, miRBase Seed family mature

microRNAs (2):
ssc-miR-28-5p, ssc-miR-708-5p
